# PPP6R2

Organism: Homo sapiens
Source: Harmonizome dataset NURSA Protein-Protein Interactions
Set type: interacting protein
Association: protein-protein associations by co-occurrence of proteins in complexes recovered using IP-MS
Measurement: protein complex by immuno-precipitation followed by mass spectrometry

protein phosphatase 6, regulatory subunit 2. Protein phosphatase regulatory subunits, such as SAPS2, modulate the activity of protein phosphatase catalytic subunits by restricting substrate specificity, recruiting substrates, and determining the intracellular localization of the holoenzyme. SAPS2 is a regulatory subunit for the protein phosphatase-6 catalytic subunit (PPP6C; MIM 612725) (Stefansson and Brautigan, 2006 [PubMed 16769727]).[supplied by OMIM, Nov 2010] (NCBI Entrez Gene Database, 9701)

Genes (2):
PPP6C, PPP6R3

Link: http://www.ncbi.nlm.nih.gov/gene/9701
